Organism: Homo sapiens
Source: Enrichr library GO Biological Process 2026
Set type: genes annotated to a Gene Ontology biological process
Resource: http://www.geneontology.org/

Genes (52):
ABCA1, ACP2, AKTIP, AP5B1, AP5M1, AP5S1, AP5Z1, ARF5, ARSB, ATP10B, CLN3, CLN5, CLN6, CLVS1, CLVS2, CORO1A, CREG1, FHIP1B, GAA, GBA1, GNPTAB, GRN, HOOK1, HOOK2, HOOK3,
HPS1, HPS4, LAMTOR1, LRRK2, LYSET, LYST, MBTPS1, MFSD8, MYO7A, NAGPA, OSBPL10, OSBPL11, OSBPL9, PI4KB, RAB14, SNAPIN, SPG11, SRPX, TFE3, TFEB, TMEM106B, TMEM63A, TPCN2, TPP1, VPS18,
ZFYVE26, ZKSCAN3

Gene list: Lysosome Organization (GO:0007040)
